Set: Motor neuron atrophy
Species: Homo sapiens
Database: Enrichr library DisGeNET
Set type: genes associated with a disease
Resource: https://www.disgenet.org

Genes (89):
ALS2, APEX1, AR, ARTN, ATP7A, BCL2, BICD2, BRD4, BSCL2, C9orf72, CAP1, CCDC88A, CDK5, CHODL, CLN8, CNGA3, CNR2, CTAA1, CYP7B1, DCTN1, DCTN4, DECR1, DERL1, EEF1A1, EEF1A2,
ELP3, ERLIN2, EXOSC3, F2R, FIG4, FUS, GABPA, GARS1, GPNMB, GRN, GTF2H1, HACD1, HIF1A, HMOX1, HTRA2, IGF1, IGFALS, IGHMBP2, KEAP1, KHDRBS1, KIF1A, LNPEP, MAPT, MIR20A, MIR375,
NEFH, NEFL, NES, NFE2L2, NUP62, OPTN, PAWR, PFN1, PIK3CA, PIK3CB, PIK3CD, PIK3CG, PLA1A, PNPLA6, PPIA, PRPH, SERPINB6, SERPINF1, SLC17A6, SLC1A2, SMN1, SMN2, SNRPN, SNURF, SOD1,
SORBS1, SPG11, SPP1, SQSTM1, STMN1, TARDBP, TEAD1, TFG, TFPI2, VAPB, VCP, VEGFA, VEGFB, VPS54
